GO term: glucan 1,6-alpha-glucosidase activity
Species: Mus musculus
Database: Gene Ontology annotations
Description: Catalysis of the hydrolysis of (1->6)-alpha-D-glucosidic linkages in (1->6)-alpha-D-glucans and derived oligosaccharides.
Identifier: GO:0043896
Synonyms: glucan-1,6-alpha-glucosidase activity
Parent terms: is a alpha-glucosidase activity
Aspect: molecular function
Evidence codes: IEA electronic annotation; ISO sequence orthology

Genes annotated directly (1):
- Gaa (glucosidase, alpha, acid): enables, IEA; ISO (part of glycophagy; has output alpha-D-glucose) PMID:24417
